WAY-314476
Homo sapiens, Probes & Drugs

Targets (5):
- KMT2A (lysine methyltransferase 2A): biochemical pActivity 4.85
- MEN1 (menin 1): biochemical pActivity 4.85
- NFKB1 (nuclear factor kappa B subunit 1): biochemical pActivity 5.41
- NFKB2 (nuclear factor kappa B subunit 2): biochemical pActivity 5.41
- RELA (RELA proto-oncogene, NF-kB subunit): biochemical pActivity 5.41
